# ZNF740 (zinc finger protein 740)

Organism: Homo sapiens
Source: TransmiR v3, ChIP-seq

Level 1: binding at a predicted promoter (58):
- hsa-let-7a-1
- hsa-let-7d
- hsa-let-7e
- hsa-let-7f-1
- hsa-mir-10392
- hsa-mir-10396a
- hsa-mir-12136
- hsa-mir-1226
- hsa-mir-125a
- hsa-mir-1284
- hsa-mir-1285-1
- hsa-mir-1302-10
- hsa-mir-1470
- hsa-mir-17
- hsa-mir-181c
- hsa-mir-181d
- hsa-mir-18a
- hsa-mir-1914
- hsa-mir-19a
- hsa-mir-19b-1
- hsa-mir-20a
- hsa-mir-26b
- hsa-mir-3125
- hsa-mir-3128
- hsa-mir-3132
- hsa-mir-3165
- hsa-mir-3191
- hsa-mir-3193
- hsa-mir-3202-1
- hsa-mir-3648-2
- hsa-mir-3680-2
- hsa-mir-3908
- hsa-mir-3917
- hsa-mir-3978
- hsa-mir-4322
- hsa-mir-455
- hsa-mir-4747
- hsa-mir-4773-2
- hsa-mir-4793
- hsa-mir-5684
- hsa-mir-5787
- hsa-mir-634
- hsa-mir-647
- hsa-mir-6504
- hsa-mir-652
- hsa-mir-661
- hsa-mir-6726
- hsa-mir-6755
- hsa-mir-6784
- hsa-mir-6798
- hsa-mir-6853
- hsa-mir-6892
- hsa-mir-7-3
- hsa-mir-7107
- hsa-mir-7854
- hsa-mir-92a-1
- hsa-mir-9898
- hsa-mir-99b

Level 2: binding at a promoter supported by high-throughput data (43):
hsa-mir-6846 hsa-mir-921 hsa-mir-4485 hsa-mir-484 hsa-mir-3133 hsa-mir-5096 hsa-mir-6859-3 hsa-mir-7974 hsa-mir-8063 hsa-mir-6501 hsa-mir-1343 hsa-mir-4784 hsa-mir-1278 hsa-mir-8085 hsa-mir-8072 hsa-mir-1281 hsa-mir-6759 hsa-mir-6801 hsa-mir-103a-1 hsa-mir-4766 hsa-mir-4657 hsa-mir-6865 hsa-mir-6506 hsa-mir-6799 hsa-mir-6741
hsa-mir-586 hsa-mir-3135a hsa-mir-7704 hsa-mir-548ar hsa-mir-4753 hsa-mir-4738 hsa-mir-3652 hsa-mir-32 hsa-mir-365a hsa-mir-193b hsa-mir-641 hsa-mir-1256 hsa-mir-620 hsa-mir-555 hsa-mir-4727 hsa-mir-6864 hsa-mir-3684 hsa-mir-3194
